microRNA set: Kidney Osteogenic Sarcoma
Species: Homo sapiens
Database: miEAA, HMDD precursor

microRNAs (1):
- hsa-mir-106a
